phospholipid transfer activity
Bos taurus, Gene Ontology annotations

Removes a phospholipid from a membrane or a monolayer lipid particle, transports it through the aqueous phase while protected in a hydrophobic pocket, and brings it to an acceptor membrane or lipid particle.

Identifier: GO:0120014
Synonyms: phospholipid carrier activity
Parent terms: is a lipid transfer activity
Child terms with annotated genes: phosphatidylcholine transfer activity (7); sphingomyelin transfer activity (2); phosphatidylserine transfer activity (3); ceramide 1-phosphate transfer activity (6); phosphatidylethanolamine transfer activity (1); phosphatidic acid transfer activity (5)
Aspect: molecular function
Evidence codes: IEA electronic annotation

Genes annotated directly: enables, IEA (6):
ABCA1, ABCA7, VAT1, MTTP, ESYT1, PITPNC1

Further genes annotated to more specific terms (17):
STARD7 TMEM63B PRELID1 GLTP OSBPL5 OSBPL10 CPTP PLEKHA8 PRELID3A PRELID2 ABCA3 PITPNA CERT1 SCP2 PRELID3B GLTPD2 PITPNB
